Donohue syndrome
Rattus norvegicus, Alliance of Genome Resources disease annotations

A syndrome that is characterized by protuberant and low-set ears, flaring nostrils, thick lips, enlarged secondary sex organs and overwhelming insulin resistance and has material basis in mutation within the INSR gene causing abnormalities in the insulin receptor.

Identifier: DOID:0050470
Synonyms: leprechaunism; leprechaunism syndrome
Parent terms: is a autosomal recessive disease; is a syndrome; is a Multiple Abnormalities; is a Craniofacial Abnormalities; is a diabetes mellitus
Evidence codes: IEA electronic annotation

Associated genes (1):
- Insr (insulin receptor): implicated via orthology, IEA based on INSR (Hsa), Insr (Mmu)
